Disease: hydrophthalmos
Species: Homo sapiens
Database: Rat Genome Database disease ontology annotations
Description: A primary congenital glaucoma characterized by early onset glaucoma in one or both eyes with elevated intraocular pressure and increased corneal diameter and has symptom early vision loss, increased corneal diameter, and increased corneal thickness. Hydrophthalmus is caused by congenital defects of the trabecular meshwork and anterior chamber angle that block aqueous outflow and raises intraocular pressure, leading to optic nerve atrophy and early vision loss.
Identifier: DOID:11212
Parent terms: is a primary congenital glaucoma; is a open-angle glaucoma; is a Infant, Newborn, Diseases; is a Eye Abnormalities
Child terms with annotated genes: buphthalmos (5)
Evidence codes: IAGP association of genotype and phenotype; ISO sequence orthology

Genes annotated directly (3):
- KDR (kinase insert domain receptor): ISO PMID:22426483
- FLT1 (fms related receptor tyrosine kinase 1): ISO PMID:22426483
- CYP1B1 (cytochrome P450 family 1 subfamily B member 1): IAGP PMID:9097971

Further genes annotated to more specific terms (4):
FOXC1 FREM2 LTBP2 TYR
